# SVP binding targets (part 1 of 2)

Organism: Arabidopsis thaliana
Source: Plant Cistrome DAP-seq (O'Malley et al. 2016)
Assay: DAP-seq on native, methylated leaf genomic DNA
Peaks: 9865
Target rule: peak summit from 1,000 bp upstream to 200 bp downstream of the gene start

Genes with a peak near their start (3547):
AT1G54530, EMB3137, AT5G49780, AT1G19110, AP3, AT1G48200, AT3G07110, XYL4, MIR399b, DAU1, BZS1, emb2394, AT5G05030, BI1, AT5G67350, AT2G37130, AT5G37240, AT4G18375, PSI-P, MIR865, BGLU10, AT2G01667, AT1G68260, AT5G63225, AT1G13760,
AT4G26580, AT1G28930, AT5G40800, AT4G37530, AT3G29070, AT4G24050, POR C, AT3G08660, GRP2B, SHP1, AGL103, AT3G01360, AT2G24380, CAL, AT3G44620, AT5G10050, AT1G06170, AT2G24650, AT3G55840, AT1G54850, AT3G20610, AT5G43401, SETH3, ADK, DVL21,
BAG1, AT3G22275, AT2G37420, AT2G04790, AT1G72141, AT1G19330, AT1G12411, SQP2, Hop2, KUP10, AT2G22795, AT4G10530, AT5G60553, AT3G05935, ALDH10A9, AT5G02615, PUB12, AT3G15570, AT3G53100, AT4G14240, EMB1895, AT2G03850, AT1G67800, scpl38, XPL1,
AT3G53235, AT1G78882, ADR1-L1, SCRL7, AT5G43210, AT3G21620, AT2G07687, AT3G03776, EDA41, AT1G76170, AT1G54890, XDH2, AT2G04037, RALFL3, AT1G61910, AT3G10912, NET3A, AT2G02170, WAVH2, AT1G22767, AT2G24830, CLH2, LCR31, AT4G12810, RPL23AB,
AT5G02530, PGSIP8, AT2G38544, AT2G19280, AT2G30450, LSH2, AT5G46960, HVA22F, 4CL1, AT3G08810, AT1G49640, A/N-InvA, AT5G61710, AT1G32740, AT3G58600, AT4G02340, AT1G24570, AT3G06570, AT3G13140, ANN5, AT2G31730, CIPK15, PC-MYB1, SHP2, AT5G44680,
AT3G15460, AT4G09860, RFC1, ABCC10, PPa2, AT3G45160, RHF1A, AT3G07510, CYP71B21, UMAMIT31, AT1G60783, OEP80, AT3G46890, AT3G05460, AT1G63170, AT3G22020, AT1G50380, GRF4, AS1, AAE7, AT5G35180, LSU1, AT3G04650, AT1G09710, CASP5,
PHO1, AT4G19450, AT5G57330, BT5, AT1G18550, PHYB, SRF3, MIR169n, AT2G48030, AT4G03630, AT3G28216, Plsp2A, TPPC, AT5G56100, AT3G04820, AT1G71910, AT1G10652, GSA2, KCR2, AT3G01660, AT4G33770, AT1G10650, AT4G31960, AT1G06710, AT5G01300,
CRK30, CBF2, UBC12, AT2G31480, AP1, AT2G31985, AT4G26540, AT1G69520, AT2G24696, PUX2, HON5, DEG3, AT1G80280, AT1G50020, AT1G27000, SYN4, AT3G23760, AT3G13240, AT1G75891, AT3G14060, AT4G35837, HIPL2, SCRL20, AT5G28470, PIP1B,
AT5G24000, AT1G70400, MIR417, AT1G01170, SDP6, AT3G01350, AT3G52480, AT5G13370, DR4, AT5G57750, ING1, GAPCP-1, AT5G09430, AT3G61540, AT3G13224, AT4G15980, GH9B5, SUVR2, AT1G27520, BGLU45, AT2G24370, Pol{lambda}, AT2G37540, AT1G79990, AT1G64450,
AT5G51830, AT5G23750, ADK1, PGM3, HST, AT5G01860, AT1G11240, CYC1BAT, MYB57, KCS20, SK32, AT1G53110, AT1G11608, AT4G01880, AT1G68440, QUA1, AT3G12390, KEA4, AT2G38365, AT2G17830, AT2G03932, STRS2, ATPMEPCRC, AT4G33960, AT1G67210,
RD26, SNRK2.10, SPI, PTR4, AT4G16260, MORF3, AT2G31490, AT2G41250, AT5G35690, NAD-ME1, AT1G48450, SUT4, AT1G55660, AT4G21240, SZF1, AT5G18190, AT2G24580, AT1G20500, AT1G32172, AT1G11690, PRH75, AT5G19290, AT5G13350, AT2G35260, AT5G63960,
AT2G20760, EXL7, PHT1;2, AT1G65270, AT2G04034, BCB, CNGC18, WRR4, PEPR1, AT2G22580, ZIP4, BUB3.2, ERS2, AT3G09085, AT4G40011, AT4G13730, AT5G60580, AGL13, AT3G44580, COX17, MIR171b, DGK7, AT5G13340, AT2G34510, AT4G09100,
AT2G47120, AT3G10760, SPS2F, AT1G01320, AT5G22700, ATHB-15, AT1G74300, AT1G63980, AT4G08190, AT3G43880, TRM12, COPT2, CPK4, GRIK1, LCR21, PAO3, AT1G67910, CIPK16, AT4G23530, AT2G35120, AT1G69400, AT1G12500, NAP12, AT3G49410, AT4G23500,
AT5G05090, APRR8, RHD6, GolS2, AT1G69470, AT1G20810, AT1G67050, AT5G21280, PCFS4, AT2G33780, AT1G46840, AT5G49960, AT1G65240, AT5G42765, AT2G40720, AT1G58070, GAI, AT3G49668, PDF1.5, PHOT1, MTO2, SAP18, AT1G22830, AT3G15040, AT5G26010,
UBC22, AT1G42440, AT5G17850, ACA1, pPLAIIIbeta, RIBA2, AT4G28060, AT5G20260, AT4G37210, AT1G28250, NCS1, AT1G26610, AT5G67460, EMB2771, UCC3, AT3G51090, EDA30, AT4G17370, AT5G41320, GPK1, AT1G28306, ERF110, CYP76C3, AT1G44820, AT5G23989,
AT2G19750, ABO3, AT4G00870, AT1G66360, AGP31, XTH33, AT3G45245, FTA, AT2G41342, UBQ9, SYP125, KNU, AT1G23150, AT4G03260, IQD28, GPX3, AT3G06440, NHX6, CIP8, AT3G02880, AT4G20450, AT4G20880, AT5G20225, AT1G05960, SCL13,
AT5G41640, AT1G47610, CEF, AT4G36032, FBA8, AT5G65820, AT2G35765, PIN5, OST1, AT1G53542, NUB1, AT5G28610, AT4G35840, AT5G47260, AT1G52000, AT3G27027, DGK4, AT5G64690, AT2G41050, HSFA1D, CYP706A5, AT5G57567, AT3G27470, AT1G75060, SHS1,
AT2G01820, AT3G30220, CYP706A4, CRF11, NSH3, AT5G03995, AT5G62330, AT3G10526, UMAMIT10, AT5G66790, AT3G03880, MEF29, AT3G23840, AT3G49796, AT2G10975, CYCB2;2, ABC1, AT3G44830, PUP18, AT4G12840, AT1G10740, LCR39, AT1G21281, LUL4, AT5G03820,
TOC34, ALDH6B2, AT3G01620, PGL34, AT3G17400, KLCR2, AT1G44890, RRP41, CRF5, SHA1, AT3G56790, AT4G17585, NPC5, AT1G56680, AT5G29210, AT1G67330, AT2G28060, AT1G44094, CYCP2;1, BCA3, PUP6, AT1G57720, ARLA1D, SHD, AT4G27090,
AT3G01930, AT5G39471, AT2G35040, AT5G26146, RAB18, NAGS1, MEI1, AT5G02610, COL9, AT1G45231, AT1G73390, AT1G65090, AT3G22142, AT5G07810, AT1G55152, AT3G47840, AT2G01090, AT5G24080, AT3G27325, AT4G24231, ET2, AT3G03852, CBSX6, AT1G79390, AT4G33140,
AT1G48460, AT1G05280, SNM1, AT1G77530, AT4G14548, NRPB6B, AT1G53600, EXO70F1, AT2G28320, NDB3, AT5G58370, AT5G57640, UBP22, ATCSLB05, AT5G57230, AT1G68905, AT5G01595, AT5G57400, CYP86A2, AT1G20823, AT2G10537, AT1G16870, ABCI21, STN8, AT1G65000,
AT5G51280, AT1G18415, AT5G55040, AT4G08555, GLR5, AT5G25330, AT1G53030, AT1G35660, ABCG8, TBL9, AT4G01170, AT3G10810, FMO, AT1G56230, RS2Z32, LRE, PAP22, AT1G33360, AT1G56400, CRF10, ST4C, OBP3, AT3G47550, AT5G23890, VIM5,
AT2G38950, AT5G06130, TIM17-2, FZR2, AT1G32930, ZFP8, AT5G16460, AT1G64530, AT3G48460, AT5G15948, AT3G27330, AT5G57391, PLDALPHA3, AT2G34620, AOX1B, PSAT1, CYCT1;2, mMDH1, EHD1, ADR1, CHX9, AT5G16470, BIK1, AT5G54540, CRK12,
RABG3A, AT3G57400, AT2G15010, AT5G46295, KINESIN-13A, AT5G28160, ABF2, AT1G20540, AT5G16010, LACS6, AT5G55620, WRKY71, AT1G54620, AT2G43490, AT1G45246, AT4G38930, AT1G80880, AT2G26690, AT3G47940, GI, GA20OX3, CCS52A2, GTA2, LDL1, AT2G39240,
AT1G80850, AT5G10890, CRSH, AT4G27880, GDU3, AT2G24390, AT1G21670, AT5G50310, AT5G03380, TAPX, XT1, AT5G52975, AT1G01990, NPR1, ATSBT5.2, AT2G14860, INP1, AT5G13230, AT3G51710, AT2G35612, AT3G14430, BOB1, AT3G24610, AT1G53635, ABCC3,
AT3G23770, AT1G51890, AT3G55646, FIE, AT4G16710, AT5G14700, AT2G01130, STO, SQD2, AT5G17160, AT4G37690, AT1G67920, AT1G15800, AT3G23270, IAA31, AT1G52590, AT5G03700, AT5G14140, AT5G11930, AT4G12405, AT1G64650, AT1G53543, AT3G46680, VAMP721, AT3G45950,
RUS3, AT4G25885, AT5G27690, AT3G44160, AT5G05550, ACR11, GlcNAc1pUT1, SYP72, AT4G15053, AT3G51370, AT3G32920, ASG3, AT5G17900, CLT3, MUB1, AT5G22791, AT1G20760, AT5G61570, AT5G50880, LGO, LUG, TET6, Fes1B, AT2G11851, cpHsc70-1,
AT2G10950, AT3G10290, MGT1, AT2G35585, AT4G13990, AT2G39270, CSA1, AT1G10610, AT5G05100, AT4G12750, BETA-OHASE 1, AT4G28150, AT1G77600, AT3G46770, AT1G08710, COX19-2, AT3G20270, AT2G20780, AT1G67150, AT1G71140, AT4G00300, ILL5, AT3G59350, GA3, ASG5,
VIT1, AT1G64210, MIR173, CSLA02, GLL22, MYB48, AT1G09600, NFU2, PGLP2, AT3G59340, AT2G25565, AT4G02733, PSY, AO4, AT3G16565, AT2G17940, AT4G03728, AT1G56660, AT1G10180, AT1G08440, NADK3, MYB1, AT3G44950, AT2G42300, MEF7,
AT2G28360, HSP18.2, AT2G28140, AT5G01910, AT5G48460, WRKY30, CHR34, AT1G54410, AT5G27395, AT2G47870, AT4G34930, bZIP19, IAA5, AT5G44020, NP3, AT5G53270, AT1G51538, AT5G07380, AT1G64870, AT1G64540, AT2G47690, AT1G10980, PHYE, AT3G06270, BIP1,
AT1G53640, AT1G33055, AT3G62930, AT2G42940, AT3G58200, AT1G55805, AT5G41590, TUB4, AT1G52310, AT1G01448, AT4G00560, AT5G38340, PMM, AT1G20750, CHX2, AT3G14475, AT2G24410, AT5G45320, AT3G14100, AT1G18560, ZIP2, AGC1.5, AT1G60610, FAO3, AT5G45973,
AT1G30600, TBL24, CYP96A1, RS40, AT2G43440, AT3G61113, AT2G23780, MPK7, ORP4B, RABA2b, CRB, BAM5, CHX17, VRN2, AT3G03456, AT1G75890, AT3G18940, AT1G10750, CYP709B1, BETAG4, AT3G27906, ABCE1, AT4G29750, DPD1, CALS5,
ENODL12, DEG13, AT4G15620, NIK3, IDD11, ABCF2, AT3G56510, IQD7, AT4G36530, AT3G53390, ECT6, AT2G38730, AT4G37180, OPR3, AT5G65920, AT1G31500, AT5G65030, SPIK, AT3G47341, AT1G80910, PUP9, AT3G28550, MAPKKK7, RBK2, AT2G05270,
AT3G57880, AT1G65780, BRM, AT5G40020, AT2G36650, LAS, AT4G23040, AT2G38100, STV1, AT4G09950, AT4G32290, GRF1, AT5G61240, AGL79, AT4G05360, ECA1, HBT, TRFL8, AT5G56370, AT3G55573, PFD5, AT1G33475, RPF3, YUC10, AT1G30630,
AT4G20150, AT3G50764, AT2G26230, AT5G42740, MIR166g, AT3G11285, AT2G19010, AT1G44780, AT2G32910, AT3G18362, AT4G24430, AT2G44660, WRKY64, AT4G19480, UPM1, SPX1, AT5G22590, AGO3, PHT1;4, AT1G01730, AT4G35070, AT5G46325, MEE51, AT5G50030, AT5G51190,
AT1G27300, BGLU21, AT2G35215, GH9B15, AT3G61930, AT5G05130, ETO1, RTL2, AT1G14455, AT1G18680, AT1G13340, AT2G20940, SUS2, MYB60, AT3G09860, WAKL1, ROPGAP3, AT4G12850, AT3G07730, AT2G19460, AT3G03330, AT5G57860, AT1G09176, AT5G64680, AT2G18010,
CHX25, AT3G23570, TBL45, AT1G31050, UNE2, AT4G16807, RALFL30, RUS6, ABCG31, AT5G44345, ENODL16, AT3G60560, AT2G18110, PHS2, AT3G23320, ATCES1, AT4G18520, AT2G25320, RGLG1, SMT2, AT5G40847, AT5G54620, AT4G30410, AT2G24513, AT2G10260,
UBC27, AT3G08910, ATU2AF65A, PDE320, GIF2, YKT61, AT3G45320, AT3G10780, AT3G24200, SVR7, RIC7, MEE3, AT1G80890, CYCB2;4, AT3G50790, LCV1, PUM8, SULTR3;2, AT3G60990, scpl20, AT3G48185, AT3G11640, AT5G11900, LCR55, AT2G30060,
AT5G51110, CHR24, AT1G33710, AT3G50860, CPK13, AT3G56520, AT1G02590, ABCA12, CRR28, ACS2, AT1G19010, GSTU16, AT4G34920, AT2G16870, AT1G77660, PP2-A7, AT2G45780, AT2G47790, AT3G14700, AT3G07400, MYB27, ALMT6, AT5G24370, AT1G70782, AT4G30825,
TAS1B, AT4G03600, SCPL43, IMPA-7, AT1G47970, AT1G51400, AT1G17330, FEZ, SK10, WRKY2, AT3G62860, CPK23, CMT3, AT1G20520, AT4G16695, AT2G12200, AT5G15022, EDR1, AT1G26940, chr31, AT4G39756, PFK1, AT1G62150, AtIPCS2, AT1G62120,
AT3G06962, AT5G54090, AT4G18372, AT1G20360, CYP59, AT4G18530, AT3G09850, PIS2, BGLU44, AT4G17713, PSAN, AT4G27100, AT1G27213, AT4G33720, AT4G14050, ALIS5, AT1G29680, AT2G15360, AT4G17660, AT4G15720, AT2G45540, PGR3, AT3G09990, AT1G34040, AT4G04315,
DOG1, FLS2, DJ1B, KLCR3, AT5G25840, AT2G30480, RHS14, AT4G17616, AT1G45688, AT5G61300, AT3G47120, AT1G55928, AT2G43720, AT2G31040, NAKR1, AT5G14120, AT4G27654, AT1G15230, AT2G01913, SCRL8, TGG3, AT1G05785, AT3G28715, AT1G36745, AT2G42030,
AT1G31875, AT5G08770, ARABIDILLO-1, AT1G26798, CXE18, AT2G30530, AT2G30615, AT2G21260, AT5G45480, SDS, EGY1, MEE62, AT1G77400, AT4G26620, ARV1, AAK6, CYCA3;4, AT3G09032, AT2G26865, AT1G05550, SIGC, AT2G30600, AT4G26460, ASG2, TGG1,
AT5G35695, AT5G07160, TAP38, GSL12, AT4G02420, MSRB6, AT1G05450, AT3G63270, AT1G15590, EMB2217, AT2G41960, AT2G18240, sks12, AT4G28085, AT2G41390, AT4G03570, AT5G37473, AT5G55180, AT2G22760, LYM3, AT2G19060, BGLU16, AT1G16810, BBX12, AT4G18000,
AT3G16700, CNBT1, AT3G29060, AT4G05340, PATL1, AT3G50695, AT2G38800, AT1G18440, AT3G05150, AtSec20, AT5G62150, AT3G21945, AT5G51920, AT1G55840, AT3G13277, AT5G20580, TT12, AT3G23530, AT5G35480, AT4G11177, AT3G26800, CYP71B5, AT5G26330, AT3G62640, FLA15,
LEC1, AT5G43200, UBC31, AT1G09026, alpha-ADR, AT5G38950, AT1G77620, AT1G04320, ckl3, AT3G57680, THFS, COI1, RGD3, AT1G52343, UBC36, NVL, MTK, COBL11, AT4G34910, AT1G71980, AT2G26240, RARE1, AT1G16310, cdc2cAt, CNGC12,
AT5G20160, RBP47A, AT2G05803, AT2G32110, UK/UPRT1, SRO4, NGA2, AT3G10610, GRP2, RHD4, MTP11, AT3G49550, AT1G24267, LOV1, NIT1, AT5G47530, SP1L1, AT5G42640, AT3G01060, AT5G60710, ACO2, AT1G45242, AT3G30705, AT4G19740, AT3G26010,
VTC4, AT2G21010, AT5G60090, AT4G26770, CYSD1, AT5G42203, AT5G46300, ALC, SBP3, AT4G37080, AT1G66260, AT1G18130, AT2G28401, AAC2, AT1G43145, AOX2, AT5G37940, AT5G24430, AT1G35190, AT2G16955, AT1G19430, AT2G21130, AT1G05615, AT5G09700, IDH2,
WRKY25, AT1G18430, AT2G45120, DET2, AT1G13635, AT2G46000, AT3G54270, AT5G23760, AT4G15120, PAT1, ALB3, MIR832, AT3G12710, SPX3, AT5G49350, PIN7, AT1G61780, QUA3, AT3G18900, AT3G22968, TMAC2, UDG4, AT1G30910, AT3G30845, AT1G16800,
AGL86, DAR6, HIRA, PDIL1-5, AT1G49790, AT5G53220, PLC8, AT2G39950, RAB6A, LAS1, AT5G54460, AT2G35900, TCP24, AT5G02160, AT2G35820, EDA8, AT1G60110, WRKY69, AT5G02760, RALFL14, AT1G15670, AT2G30990, SDN3, UXS5, AT3G28580,
AT5G21005, AT1G27550, AT5G04070, AT1G09880, PSBY, AT5G28642, AT1G14180, AT2G02520, NAKR3, DRT112, DAR3, AT5G42350, AT2G37100, ENODL20, AT5G38050, ACBP3, WPP1, AT1G30640, SIG2, AT4G18900, LHCB4.1, AT2G45380, SARA1A, AT4G08039, AT5G18720,
AT3G15610, NIP5;1, MIR447c, AT4G27130, ARD4, SUR1, AT4G35750, AT1G10640, AT5G48490, AT3G17800, AT3G09080, ATGRIP, AT4G36840, RGE1, AT3G10590, AT5G56960, AT3G13350, AT1G72270, PAB6, EDA12, CIB5, CBSX3, TBL27, NUDX26, AT3G61770,
UNE12, AT1G79529, AT1G63950, AT2G27775, AT5G44590, ATMND1, AT3G55570, AT4G11860, AT5G10970, AT2G36680, AT1G17490, AT3G48940, AT4G28460, RL1, CDT1B, AT5G18800, AT5G47620, AT4G18320, SWEETIE, INT4, AT4G12917, bZIP44, APT4, AT1G08032, AT5G57720,
AGL82, AT1G15810, AT4G35589, ENOC, AT2G43930, PUB13, AT3G62710, AT3G09035, AT3G13510, TBL5, CDR1, SRC2, AT1G27850, PAB7, ASP1, AT3G19680, AT3G18050, AT3G04540, TAT7, AT2G26135, AT2G43110, AT3G10790, AT4G13230, UKL3, AT2G22060,
AT1G67720, AT1G79020, AT4G00780, AT1G64310, AT1G50760, AT2G25737, UGT76E12, AT1G17310, AT3G02810, NAC083, AT1G53250, AT3G44780, AT4G38980, Phox4, AT4G09731, AT3G59300, AT3G15870, AT2G20784, BG1, AT1G51290, AT3G17350, FUT6, AT1G60700, AT1G04778, AT5G45950,
emb1507, AT3G57350, AT3G62940, AT3G25960, AT3G19274, AT3G53850, AT4G08267, AT4G38050, AT2G31725, AT2G19970, AT2G28085, AT2G23370, EIF3G2, FIB4, AT2G20320, MAP65-7, AT1G62310, AT3G24530, AT4G00200, BBX13, AT5G14480, AT1G47497, SWI2, AT1G75070, AT4G16444,
AT5G48595, PYK10, AT2G24860, AT4G17310, MYB121, scpl42, AT3G59052, AT1G70870, AT2G45290, AT5G08350, NUDT17, IAA20, ERDL6, AT1G56555, ABF3, AT3G48208, TBL10, AT4G17860, AT1G28040, FRUCT5, AT3G25577, AT1G53100, AT1G36920, NAC080, EGL3,
SWC2, AT1G49680, CBL9, SPS2, AT5G03140, AT5G56140, AT3G59250, AT5G09370, MPK1, AT3G18330, FPS1, DRD1, SK42, AT1G66900, AT5G34870, AT3G10990, ABIL3, AT4G08400, BES1, AT5G56865, RAP, TIR, AT2G39782, WIP2, PLPB,
AT2G47680, AT4G25090, AT3G59950, AT2G01023, AT1G19020, AT3G52100, AT1G22810, Hop3, RPT2, AT4G08800, AT3G21990, AT3G19895, AT5G63500, HOL2, SUP, AT2G38370, ATK1, MIR157a, AT5G57040, AT4G34750, AT2G41475, AT1G63820, GH3.3, AT5G47430, PPI1,
PSBQA, AT3G48180, AT4G30060, RUB3, DGS1, AT4G19985, AT5G37910, AT3G10200, AT2G32520, RPT2b, AT5G47970, AT1G11360, AT3G45093, CYP702A5, AT1G77932, SLG1, NIP1;2, AT2G32905, AT1G16705, TBL14, RABA4D, TPST, AT1G67480, AT1G76670, ATCHX1,
AT5G18790, EXO70B1, AT5G44290, ICK5, AT5G04670, AT5G17140, CIP4.1, AT5G05795, FIB1, AT5G35698, AT5G46560, ADCL, AT5G26810, AT1G25422, CRK33, AT1G23720, AT4G20860, AT5G62560, AT5G05720, AT3G29190, LBD15, AT1G69050, AT3G17998, MYB14, AT2G19700,
AT4G20810, RWP1, AT2G08986, AT5G24750, CPC, AT1G63520, AT1G73890, AT1G20180, AT5G56880, AT4G17240, AT5G49260, AT1G20770, AT5G56690, AT1G06137, AT3G51950, AT4G01330, LCR24, AT1G44010, SOT12, AT4G20160, HB22, AT1G79720, SNAP33, AT4G21630, AT1G47470,
AT1G66920, AT1G06840, PAP20, AT1G19340, AT5G24710, IBR10, ZML1, AT3G22540, AT4G19550, AT3G61723, CWLP, AT5G15175, ATG18C, AT3G59260, DEK1, AT2G21080, AT3G27870, AT3G14480, SEC3A, AT2G37070, NUDT2, MAP70-5, AT5G52380, AT3G48790, CSD1,
AT3G46616, AT5G58120, AT1G62870, AT3G63233, AAE16, AT3G59450, HVA22A, ATI2, MENG, AT2G32190, HDT4, AT3G08600, AT4G21926, MPK18, AT4G11810, AT3G43120, AT5G12150, ZF2, AT2G29040, AT2G16220, AT1G27210, LIS, AT5G41110, AT2G03290, ASG1,
AT1G72430, AT1G70500, AT5G10605, CYP705A18, SRS3, AT2G19290, AT1G01870, AT2G35730, AT5G64220, AT3G33187, AT3G50590, RHS19, RBL1, FAS1, AT4G31340, AT4G16750, DHNAT1, AT2G33585, AT3G10580, BIN4, TOP1BETA, TT16, AT3G44610, RTV1, AT4G23030,
AT1G77260, AT5G54910, AT1G25230, AT1G22460, ROPGEF11, CRK14, AT3G51320, AT5G24650, AT1G72810, AT3G22520, AT4G39040, TCP17, PAP1, AT3G12385, EXO70H7, HR1, CPK24, AT3G60410, AT3G14340, HSP81-3, AT3G14380, GSTL2, FH8, scpl10, DIN11,
AT2G47960, AT1G03743, TTL4, AT1G10350, AT3G13670, ORS1, GAUT10, AT5G10580, AT4G18650, TAF12, PTR5, MYB108, AT5G13600, SSP, AT2G03350, AT2G42100, RIP2, AT5G11400, PAP2, LSM3B, TPS9, CFM2, AT3G60286, PREP1, AT3G07440,
IDD2, AT5G45020, MES16, CHR38, ARF3, AT1G33420, HEC1, AT3G44755, AT3G13980, SULTR2;1, AT2G41670, AT3G60290, RTNLB13, AT1G23160, AT1G76200, ARI13, AGL55, MIR169a, AT5G54130, HYL1, AT5G12890, AT1G79480, SHN2, AT5G44910, FSD2,
KAT1, AT5G22730, AT1G20170, AT2G25500, CESA10, AT5G20370, HBP5, LAC8, AT2G01160, ARLA1C, LAC13, AT5G56452, IDD1, AT1G27470, AT4G08263, AT1G78810, XBAT32, AT4G01090, AT1G68400, AT1G23340, AT1G63510, AT1G23450, PMEI5, AT1G56690, AT4G02480,
AT1G60160, AT5G38760, AT2G23171, PHT4;2, ALDH5F1, EXO70D3, AT1G10745, AGL38, HB1, ASHH4, GATL3, AT1G20816, ABO5, AT3G17850, FUS3, AT1G70430, ASN1, AT3G02750, AT4G17245, AT2G32275, AT5G41780, AT3G11740, EDA31, B70, AT1G74460,
MES10, STY1, AT4G33590, UNE16, ROPGEF14, AT2G29290, SOB3, AT5G19900, AT1G24130, AT5G11650, AT4G30090, Fes1C, AT1G23700, AT5G47400, AT5G41900, AT4G02930, AT3G54880, PTAC2, AT1G45229, AT5G22310, AT4G16765, LEJ2, GSTU6, AT5G51890, MOT1

Family: MADS
Product: K-box region and MADS-box transcription factor family protein
GEO sample: GSM1925406
